Organism: Rattus norvegicus
Source: Rat Genome Database disease ontology annotations
Evidence codes: ISO sequence orthology

Genes annotated directly (1):
- Il6 (interleukin 6): ISO PMID:30684712

Disease: Hemifacial Spasm
Recurrent clonic contraction of facial muscles, restricted to one side. It may occur as a manifestation of compressive lesions involving the seventh cranial nerve (FACIAL NERVE DISEASES), during recovery from BELL PALSY, or in association with other disorders. (From Adams et al., Principles of Neurology, 6th ed, p1378)
Identifier: DOID:9006607
Synonyms: Hemifacial Myokymia; Hemifacial Spasms; Unilateral Facial Spasm; Unilateral Facial Spasms
Parent terms: is a mouth disease; is a Spasm
